Gene set: regulation of homologous chromosome segregation
Species: Homo sapiens
Database: Harmonizome dataset GO Biological Process Annotations 2023
Description: Any process that modulates the rate, frequency, or extent of homologous chromosome segregation, the cell cycle process in which replicated homologous chromosomes are organized and then physically separated and apportioned to two sets during the first division of the meiotic cell cycle. Each replicated chromosome, composed of two sister chromatids, aligns at the cell equator, paired with its homologous partner; this pairing off, referred to as synapsis, permits genetic recombination. One homolog (both sister chromatids) of each morphologic type goes into each of the resulting chromosome sets. (Gene Ontology, GO_0060629)
Link: http://amigo.geneontology.org/amigo/term/GO_0060629
Set type: biological process
Association: gene-biological process associations from curated gene annotations
Measurement: association by literature curation

Genes (3):
- C9orf78 (chromosome 9 open reading frame 78)
- HORMAD1 (HORMA domain containing 1)
- IHO1 (interactor of HORMAD1 1)
